Organism: Homo sapiens
Source: Harmonizome dataset GO Molecular Function Annotations 2025
Set type: molecular function
Association: gene-molecular function associations from curated gene annotations
Measurement: association by literature curation

Genes (9):
MCOLN1, MCOLN2, SLC11A1, SLC11A2, SLC25A28, SLC25A37, SLC39A14, SLC40A1, TTYH1

Set: iron ion transmembrane transporter activity
Catalysis of the transfer of iron (Fe) ions from one side of a membrane to the other. (Gene Ontology, GO_0005381)
Link: http://amigo.geneontology.org/amigo/term/GO:0005381
